Gene list: ectopic neurite outgrowth WBPhenotype:0000629
Species: Caenorhabditis elegans
Database: WormEnrichr library Phenotypes WormBase 2018
Set type: genes associated with a phenotype

Genes (12):
- hlh-3 (Helix-loop-helix protein 3)
- hse-5 (D-glucuronyl C5-epimerase)
- madd-2 (E3 ubiquitin-protein ligase TRIM9)
- mec-7 (Tubulin beta-1 chain)
- mig-2 (Ras-related C3 botulinum toxin substrate 1;Signal recognition particle protein)
- sax-1 (Serine/threonine-protein kinase sax-1)
- sax-2 (MOR2-PAG1_N domain-containing protein;Protein furry C-terminal domain-containing protein)
- srf-4
- srf-8
- srf-9
- unc-40 (Netrin receptor unc-40)
- unc-6 (Netrin unc-6)
